negative regulation of fibroblast growth factor production
Mus musculus, Gene Ontology annotations

Any process that decreases the rate, frequency or extent of the appearance of a fibroblast growth factor due to biosynthesis or secretion following a cellular stimulus, resulting in an increase in its intracellular or extracellular levels.

Identifier: GO:0090272
Parent terms: is a negative regulation of cytokine production; is a regulation of fibroblast growth factor production
Regulates: negatively regulates fibroblast growth factor production
Aspect: biological process
Evidence codes: IDA direct assay; IEA electronic annotation; IGI genetic interaction; IMP mutant phenotype; ISO sequence orthology

Genes annotated directly (5):
- Cd59a (CD59a antigen): involved in, IDA PMID:17237428
- Fgfr1 (fibroblast growth factor receptor 1): acts upstream of or within, IGI with Fgfr4 PMID:24259513
- Fgfr4 (fibroblast growth factor receptor 4): acts upstream of or within, IGI with Fgfr1 PMID:24259513
- Rgcc (regulator of cell cycle): involved in, IEA; ISO
- Wnt11 (WNT family member 11): acts upstream of or within, IMP PMID:18191119
